GO0004029 aldehyde dehydrogenase nad activity
Mus musculus, miEAA, miRWalk GO mature

microRNAs (8):
mmu-miR-34b-5p mmu-miR-149-5p mmu-miR-362-5p mmu-miR-301b-3p mmu-miR-181a-5p mmu-miR-9-5p mmu-miR-758-3p mmu-miR-19b-3p
